Organism: Homo sapiens
Source: Enrichr library PFOCR Pathways 2023
Set type: genes read from a pathway figure of a published paper
Resource: https://pfocr.wikipathways.org/

Genes (10):
APC, BAMBI, CER1, NLK, ROCK2, SIAH1, SMAD3, SMAD4, SOST, WIF1

Set: PMC6678355 F5
Study: PMC6678355
